Organism: Mus musculus
Source: Alliance of Genome Resources curated wild-type expression
Aspect: anatomical structure

Genes expressed here (31):
- Spry2 (sprouty RTK signaling antagonist 2): (TS20, RNA in situ) PMID:35020897
- Cdh1 (cadherin 1): (TS20, immunohistochemistry) PMID:25968320
- Notch1 (notch 1): (TS20, immunohistochemistry) PMID:35103284; (TS20, RNA in situ) PMID:35103284
- Fgfr1 (fibroblast growth factor receptor 1): (TS20, RNA in situ) PMID:35020897
- Wfdc2 (WAP four-disulfide core domain 2): (TS20, RNA in situ)
- Rxra (retinoid X receptor alpha): (TS20, RNA in situ) PMID:29093497
- Tbx2 (T-box 2): (TS20, RNA in situ) PMID:30478225; (TS20, immunohistochemistry) PMID:30478225
- Smad3 (SMAD family member 3): (TS20, RNA in situ) PMID:11231077
- Gata2 (GATA binding protein 2): (TS20, immunohistochemistry) PMID:30916783; (TS20, RNA in situ) PMID:30916783
- Zmym2 (zinc finger, MYM-type 2): (TS20, RNA in situ) PMID:34935912
- Rara (retinoic acid receptor, alpha): (TS20, RNA in situ) PMID:29093497
- Pax2 (paired box 2): (TS20, RNA in situ) PMID:7990960
- Lama1 (laminin, alpha 1): (TS20, immunohistochemistry) PMID:7925005; (TS20, RNA in situ) PMID:7790379
- Spry1 (sprouty RTK signaling antagonist 1): (TS20, RNA in situ) PMID:35020897
- Rarg (retinoic acid receptor, gamma): (TS20, RNA in situ) PMID:29093497
- Fgfr2 (fibroblast growth factor receptor 2): (TS20, RNA in situ) PMID:35020897
- Rxrg (retinoid X receptor gamma): (TS20, RNA in situ) PMID:29093497
- Hes5 (hes family bHLH transcription factor 5): (TS20, RNA in situ) PMID:35103284
- Col18a1 (collagen, type XVIII, alpha 1): (TS20, RNA in situ) PMID:36623578
- Hes1 (hes family bHLH transcription factor 1): (TS20, RNA in situ) PMID:35103284
- Dag1 (dystroglycan 1): (TS20, RNA in situ) PMID:7790379
- Tbx3 (T-box 3): (TS20, immunohistochemistry) PMID:30478225; (TS20, RNA in situ) PMID:30478225
- Notch3 (notch 3): (TS20, immunohistochemistry) PMID:35103284; (TS20, RNA in situ) PMID:35103284
- Notch2 (notch 2): (TS20, immunohistochemistry) PMID:35103284
- Postn (periostin, osteoblast specific factor): (TS20, immunohistochemistry) PMID:21855915
- Jag1 (jagged 1): (TS20, immunohistochemistry) PMID:35103284; (TS20, RNA in situ) PMID:35103284
- Rxrb (retinoid X receptor beta): (TS20, RNA in situ) PMID:29093497
- Hes2 (hes family bHLH transcription factor 2): (TS20, RNA in situ) PMID:35103284
- Rbpj (recombination signal binding protein for immunoglobulin kappa J region): (TS20, immunohistochemistry) PMID:35103284; (TS20, RNA in situ) PMID:35103284
- Nid1 (nidogen 1): (TS20, immunohistochemistry) PMID:7925005
- Rarb (retinoic acid receptor, beta): (TS20, RNA in situ) PMID:29093497

Structure: epithelial layer of ureter
Identifier: EMAPA:27708
Parent terms: part of ureter
